regulation of mitotic recombination
Macaca mulatta, Gene Ontology annotations

Any process that modulates the frequency, rate or extent of DNA recombination during mitosis.

Identifier: GO:0000019
Parent terms: is a regulation of DNA recombination
Regulates: regulates mitotic recombination
Child terms with annotated genes: regulation of telomere maintenance via recombination (1); negative regulation of mitotic recombination (1)
Aspect: biological process
Evidence codes: IEA electronic annotation

Genes annotated directly (1):
- RAD50 (RAD50 double strand break repair protein): involved in, IEA

Further genes annotated to more specific terms (1):
- TERF2 (telomeric repeat binding factor 2)
